microRNA set: ERVMER61-1
Species: Homo sapiens
Database: miEAA, NPInter mature

microRNAs (7):
- hsa-miR-21-3p
- hsa-miR-320b
- hsa-miR-320c
- hsa-miR-320d
- hsa-miR-4429
- hsa-miR-590-3p
- hsa-miR-877-3p
